fadraciclib
Homo sapiens, Probes & Drugs

Targets (16):
- CDK1 (cyclin dependent kinase 1): biochemical pActivity 6.24
- CDK4 (cyclin dependent kinase 4): biochemical pActivity 6.63
- CDK5 (cyclin dependent kinase 5): biochemical pActivity 7.66
- CCNH (cyclin H): biochemical pActivity 6.71
- CCNA2 (cyclin A2): biochemical pActivity 8.3
- CCNT1 (cyclin T1): biochemical pActivity 7.58
- CDK5R1 (cyclin dependent kinase 5 regulatory subunit 1): biochemical pActivity 7.68
- CAMKK2 (calcium/calmodulin dependent protein kinase kinase 2): biochemical pActivity 4.88
- CDK7 (cyclin dependent kinase 7): biochemical pActivity 6.71
- MAPK15 (mitogen-activated protein kinase 15): biochemical pActivity 6.41
- CCNB1 (cyclin B1): biochemical pActivity 6.24
- CDK2 (cyclin dependent kinase 2): inhibitor; biochemical pActivity 7.38
- CCNE1 (cyclin E1): biochemical pActivity 8.47
- CASK (calcium/calmodulin dependent serine protein kinase): biochemical pActivity 4.69
- GSK3A (glycogen synthase kinase 3 alpha): biochemical pActivity 4.96
- CDK9 (cyclin dependent kinase 9): inhibitor; biochemical pActivity 7.0
